Organism: Aspergillus nidulans FGSC A4
Source: Gene Ontology annotations
Aspect: biological process
Evidence codes: IBA biological aspect of ancestor; IEA electronic annotation

Genes annotated directly: involved in, IEA (49):
ANIA_04036, snf7, ANIA_08171, ANIA_00706, ANIA_07741, ANIA_08291, ANIA_05972, ANIA_04463, ANIA_04207, ANIA_04416, ANIA_04876, hse1, sly1, ANIA_06618, ANIA_03821, ANIA_08769, ANIA_03026, ANIA_02224, ANIA_04543, ANIA_03678, ANIA_01973, ANIA_02461, ANIA_05950, ANIA_05710, ANIA_03842,
ANIA_00571, ANIA_08828, tlgB, ANIA_02050, ANIA_05641, ANIA_08795, ANIA_03029, ANIA_04017, ANIA_01177, digA, ANIA_09526, ANIA_10407, mon1, ANIA_00763, ANIA_03594, ANIA_08488, ANIA_05463, ANIA_10313, ANIA_07016, ANIA_00165, ANIA_05195, ANIA_04547, ANIA_01297, ANIA_05920

Genes annotated directly: involved in, IBA; IEA (10):
ANIA_02006, ANIA_02418, ANIA_04724, ANIA_05739, ANIA_05912, ANIA_06531, ANIA_07682, ANIA_10849, aps2, arfA

Genes annotated directly: involved in, IBA (12):
ANIA_02521 ANIA_03438 ANIA_03576 ANIA_03935 ANIA_05020 ANIA_05106 ANIA_05169 ANIA_05519 ANIA_05895 ANIA_09072 ANIA_10033 tvp38

Further genes annotated to more specific terms (152):
acnA, ANIA_00063, ANIA_00112, ANIA_00131, ANIA_00243, ANIA_00244, ANIA_00255, ANIA_00306, ANIA_00317, ANIA_00347, ANIA_00462, ANIA_00576, ANIA_00634, ANIA_00650, ANIA_00665, ANIA_00673, ANIA_00703, ANIA_00762, ANIA_00777, ANIA_00831, ANIA_00922, ANIA_01002, ANIA_01038, ANIA_01154, ANIA_01229,
ANIA_01248, ANIA_01280, ANIA_01283, ANIA_01341, ANIA_01365, ANIA_01762, ANIA_01845, ANIA_01981, ANIA_01988, ANIA_02011, ANIA_02169, ANIA_02222, ANIA_02419, ANIA_02736, ANIA_02738, ANIA_03003, ANIA_03015, ANIA_03061, ANIA_03080, ANIA_03098, ANIA_03122, ANIA_03136, ANIA_03424, ANIA_03642, ANIA_03643,
ANIA_03692, ANIA_03807, ANIA_03906, ANIA_04014, ANIA_04188, ANIA_04446, ANIA_04528, ANIA_04537, ANIA_04551, ANIA_04884, ANIA_04886, ANIA_04890, ANIA_04951, ANIA_04997, ANIA_05127, ANIA_05224, ANIA_05632, ANIA_05705, ANIA_05788, ANIA_05915, ANIA_05926, ANIA_06033, ANIA_06047, ANIA_06080, ANIA_06112,
ANIA_06120, ANIA_06289, ANIA_06307, ANIA_06493, ANIA_06533, ANIA_06544, ANIA_06546, ANIA_06596, ANIA_06598, ANIA_06614, ANIA_06628, ANIA_06709, ANIA_06809, ANIA_06825, ANIA_06898, ANIA_06920, ANIA_07037, ANIA_07106, ANIA_07302, ANIA_07310, ANIA_07462, ANIA_07602, ANIA_07679, ANIA_07993, ANIA_08065,
ANIA_08194, ANIA_08710, ANIA_08798, ANIA_08879, ANIA_09063, ANIA_09086, ANIA_09356, ANIA_09396, ANIA_09435, ANIA_10061, ANIA_10129, ANIA_10186, ANIA_10213, ANIA_10404, ANIA_10508, ANIA_10594, ANIA_10724, ANIA_10804, ANIA_10826, ANIA_10839, ANIA_10878, ANIA_11007, ANIA_11104, ANIA_11127, ANIA_11226,
ANIA_11500, bro1, cog6, dop1, end3, erv25, exo70, exo84, get3, hulA, mvp1, myoA, pan1, sar1, sec13, sec16, sec17, sec23, sec24, sec31, sfh5, snx4, snx41, srgA, vp16,
vps10, vps27

GO term: vesicle-mediated transport
A cellular transport process in which transported substances are moved in membrane-bounded vesicles; transported substances are enclosed in the vesicle lumen or located in the vesicle membrane. The process begins with a step that directs a substance to the forming vesicle, and includes vesicle budding and coating. Vesicles are then targeted to, and fuse with, an acceptor membrane.
Identifier: GO:0016192
Synonyms: vesicle transport; vesicular transport
Parent terms: is a transport; is a cellular process
Child terms with annotated genes: exocytosis (18); receptor-mediated endocytosis (14); vesicle budding from membrane (17); vesicle fusion (21); endosomal transport (61); vesicle cargo loading (4); SNARE complex disassembly (2); late endosome to vacuole transport (25); Golgi vesicle transport (109); multivesicular body sorting pathway (23); vesicle uncoating (1); vesicle-mediated transport to the plasma membrane (21)
